# delayed onset of mitotic spindle disassembly

Organism: Schizosaccharomyces pombe
Source: PomBase single-locus phenotype annotations

A cellular process phenotype observed in the vegetative growth phase of the life cycle in which mitotic spindle disassembly begins later than normal.

Genes whose perturbation gives this phenotype (2):
- cyk3 (cytokinesis protein Cyk3): cyk3delta (deletion, microscopy) PMID:22573890
- imp1 (importin alpha family nuclear import signal receptor adaptor Imp1): imp1delta (deletion, microscopy) PMID:32848252

Identifier: FYPO:0006559
Synonyms: delayed mitotic spindle disassembly; delayed onset of mitotic spindle disassembly during vegetative growth; delayed onset of spindle disassembly during mitotic cell cycle
Parent terms: is a abnormal mitotic spindle disassembly
